intracellular sphingolipid homeostasis
Saccharomyces cerevisiae S288C, Gene Ontology annotations

A homeostatic process involved in the maintenance of a steady state level of sphingolipids within a cell.

Identifier: GO:0090156
Synonyms: cellular sphingolipid homeostasis
Parent terms: is a intracellular chemical homeostasis; is a lipid homeostasis
Aspect: biological process
Evidence codes: IBA biological aspect of ancestor; IMP mutant phenotype; NAS non-traceable author statement

Genes annotated directly (12):
- VPS52 (Vps52p): involved in, IMP PMID:26357016; NAS PMID:30694181
- GNP1 (glutamine permease GNP1): involved in, IMP PMID:32845888
- LCB2 (serine C-palmitoyltransferase LCB2): involved in, NAS PMID:20182505
- VPS51 (Vps51p): involved in, IMP PMID:26357016; NAS PMID:30694181
- MDM1 (Mdm1p): acts upstream of or within, IMP PMID:42202073
- VPS53 (Vps53p): involved in, IMP PMID:26357016; NAS PMID:30694181
- SAC1 (phosphatidylinositol-3-phosphatase SAC1): involved in, NAS PMID:20182505
- LCB1 (serine C-palmitoyltransferase LCB1): involved in, NAS PMID:20182505
- ORM2 (sphingolipid homeostasis protein ORM2): acts upstream of or within, IMP PMID:31368600 | involved in, IMP PMID:20182505; NAS PMID:20182505; IBA
- ORM1 (sphingolipid homeostasis protein ORM1): involved in, IMP PMID:20182505; NAS PMID:20182505; IBA
- VPS54 (Vps54p): involved in, IMP PMID:26357016; NAS PMID:30694181
- TSC3 (Tsc3p): involved in, NAS PMID:20182505

Complexes and other annotated entities (2):
- GARP tethering complex: involved in, NAS PMID:30694181
- SPOTS complex: involved in, IMP PMID:20182505; NAS PMID:20182505
